Organism: Homo sapiens
Source: ChIP-Atlas target genes
Method: ChIP-seq peaks within 1 kb of the transcription start site, averaged over public experiments; at most 1,000 genes are listed

Genes ranked by mean peak score (1000):
IQSEC3, NPAS4, XKR7, HTR5A, INSM2, GLRA1, RAB37, CPLX2, CELSR3, L1CAM, MTRNR2L2, SNAP25, MTRNR2L8, BARHL1, CHGB, EPHA10, QTRT1, RANBP3, MAPK8IP2, UTP20, G6PC3, SCRT1, LHFPL5, GDAP1L1, NTSR2,
MMP24, HPCA, RBM28, GCFC2, PTPRS, SLC7A6OS, PRMT7, SST, CCDC92B, SCFD2, SCRT2, UNC80, RFC1, HDAC2, EXOSC5, BCKDHA, HES3, SRRM3, PHB1, PIK3R3, IPO4, NPPB, CHRNB2, KLF11, STMN3,
KCNK12, TRMT6, MCM8, PMS2, AIMP2, VGF, NME1-NME2, NME1, CCDC86, PTPRN, SLC12A5, LEMD3, RRP15, SEZ6, KATNA1, NDUFAF5, ESF1, OGDHL, ANK1, ODC1, KDM3A, GRM1, DNAJC6, LTV1, MRPL3,
PDE1C, SCGN, PGBD5, ATIC, VARS1, EPM2A, TIGD1, EVI5, EIF4E2, PCNA, ANKRD36, PDE4C, TMEM186, PMM2, HMGA1, CDIP1, TNFRSF21, SGTA, E2F6, DHX37, DTD2, USP14, TRIM44, TMEM181, SLC39A3,
SLBP, METTL1, EEF1AKMT3, DHDDS, HS3ST2, DFFA, RABGGTA, CHGA, PSME3, NTAN1, HBQ1, UTP4, DERPC, CHTF8, CHRM4, ANKRD36C, RRP12, HEMK2, DIABLO, XRN2, IKZF3, SVOP, NOC3L, KICS2, NPM1,
MTHFD1L, SCFD1, PNPT1, KCNH6, USPL1, HMGB1, PGRMC2, RNF130, UTP25, PEX3, ADAT2, LRRC59, CNPY3, WTAP, SOD2, PUM2, MARCHF4, PET117, KAT14, WDR43, NET1, EFCAB13, AKAIN1, DDX18, NSFL1C,
PBRM1, GNL3, FBXW8, UTP11, SPRYD4, AATF, ZFYVE27, SECISBP2, POLE4, UBE2Q1, MFF, GRIA2, CEP295, PSMD3, NBPF1, SLC25A10, TRIM67, CRNKL1, CFAP61, DDX1, NOL7, NLE1, SEZ6L2, ASPHD1, MLLT1,
STX16, IARS1, NUP35, UBA52, SPOP, HSPA9, COPS7B, RMND5A, RBM18, MRRF, STAT3, ITPRID2, NEURL2, CTSA, STAT1, PUM3, DHRS4L2, MED31, C17orf100, MIA2, STK25, RAB4A, TPH2, TOMM34, TMEM106B,
CRH, MTF2, HECTD1, GLS2, FAM227B, DTWD1, RNASEH1, GPR158, CPNE4, MED23, MDN1, TMEM242, GTF3A, SCAMP5, CFDP1, CCNL1, GTF3C4, DDX31, URB2, TRUB2, TAF5L, COQ4, QTGAL, POLR3E, C4B_2,
C4B, THNSL1, ZNF337, SEC14L1, LAP3, OPRM1, NOP14, NOL10, NABP1, GRK4, YARS1, S100PBP, PRKDC, MCM4, HES6, TASOR, TBC1D13, DUS3L, ABCA3, DHX33, SAYSD1, GAR1, NRL, DCAF11, ENO1,
THUMPD2, APMAP, ZCCHC7, SLC25A21, VPS29, RAD9B, PMVK, GTF3C3, ZNF473, VRK3, PRKAR1B, SNRPB, PTP4A2, PHF3, ATP5F1E, HDAC4, RBM19, CACYBP, ARFGAP3, AP3B2, RAD50, CPQ, HEATR5A, ABCC6, RSPH3,
PYURF, PIGY, HERC3, EPOP, GPR78, WDR35, KNOP1, CDCA7, TINF2, RGPD2, RGPD1, LONP1, CATSPERD, WASHC4, VRK2, SLC25A13, ACAD9, MOB4, GRM2, SUGP2, MOGAT1, ARMC6, SMC3, MIPOL1, CCDC88A,
SPAG4, HMGN3, EEF1E1, ZFR, H4C12, CKMT1A, MRPL15, CPNE9, RAD54L2, ACTL6B, XKR9, LACTB2, FANCL, RBM12, CPNE1, ACSL3, SETD6, PPIL1, KANSL3, FAAH, NSUN5, FAM177A1, METTL9, AIP, TMX3,
TMEM177, CCDC83, CCDC102B, KCNB1, BICDL1, OSGEP, APEX1, AAR2, EXD1, CHP1, WDR36, RPIA, SCAND1, COMMD1, CCT4, VWC2L, HSPH1, USP2, TSEN54, CASKIN2, LDHA, PPRC1, POLR3D, CERS6, LAMP1,
ANKAR, ZNF593, C1orf232, POLR2J3, B3GAT3, DPH1, MTHFD1, YTHDF1, PRKAR1A, DCP1A, FUS, DPY19L4, AGPS, SNAI1, IFT38, MRTO4, EMC1, AVPI1, RIOX2, NR1D1, NUCLEOLIN, C1QBP, ZC3H6, TMA16, SLX4IP,
PPAN-P2RY11, PPAN, FAM53C, CDC25C, PSMF1, PPP1R3C, CD320, SNX5, MGME1, LIG3, SLC35A3, HSPBP1, EEF2K, STK4, SCG3, SRSF6, ANKEF1, UBFD1, TOMM5, TCFL5, SPTSSA, RRS1, EARS2, CTNNB1, COPS7A,
TMEM230, GPATCH4, AARS2, NRAS, PHF1, ZBTB9, TRMT1, NHLRC1, LRP2BP, ANKRD37, DDX19A, TUBGCP3, HSPE1-MOB4, HSPE1, HSPD1, CMTR2, CFL2, SMPD3, PTDSS1, MTERF3, SURF6, PLEKHM3, PCK2, DCAF10, IRF9,
CLCN7, CDK5RAP1, C10orf88, RCL1, LUC7L, LCLAT1, EIF2D, MCM3, HHIPL1, CCDC85C, ZNF84, VPS16, TTC27, PCED1A, GDAP1, MYBBP1A, HEXB, LOC110384692, C4A, KIAA1958, HSDL2-AS1, SLC38A2, URB1, PAQR7, ANAPC11,
ALYREF, ALG1, RBM45, LDAH, HUS1, ZNF783, DYNLT2, ERMARD, EFTUD2, DNAAF19, ZNF292, UBE2D3, EIF3B, CISD2, EBPL, SRSF2, MFSD11, SLC25A26, TTPAL, LOC112694756, ADISSP, SMARCAL1, RIOK1, CAGE1, ZNF549,
PUS1, CALM1, ZC3H8, PPP1R3E, NAGK, ROMO1, NFS1, NDUFAB1, CNTRL, C5, MRM3, GLOD4, TM9SF1, TEFM, C6orf89, HPS5, GTF2H1, TRMT61B, MSH6, CYB5R4, CDC27, TRPC4AP, TOP1, SNRPB2, PNO1,
GEMIN7, ANAPC10, ABCE1, SMYD5, MRPS35, GORASP2, PFN2, GOPC, XYLB, SLC25A36, HLTF, HNF4G, TMX4, ERLIN1, SUMF1, UBAP2L, NDUFS3, KBTBD4, DDX56, LTAP1, UTP15, RNF166, CTU2, ANKRA2, TMEM179,
FERMT1, ZGPAT, NT5DC3, ARFRP1, ID2, SNRPD1, IPO13, CRLS1, ZBTB35, PRMT5, ARL6IP1, GATAD2A, WASHC2C, FAM133B, ANO10, ABHD5, PC, STX18, NOL6, LTBR, LRP6, WDR74, EIF2B3, BRMS1L, TEX14,
RAD51C, NFAT5, EBNA1BP2, CFAP57, TCAIM, SLC24A1, RPL31, RPF2, POLR1B, POGK, INTS14, WDR89, REX1BD, ZNF843, MAT2A, XPO5, SLC39A11, RUNDC3A, POLH, PIGU, MRPL44, CKMT1B, PRDX1, RRP1B, KCNH4,
HSF2BP, DHX40, MTHFD2, ADGRG6, RPS7, ZNF23, PALB2, DCTN5, ZFPM1, MMAA, GGA2, FMNL3, TTC7A, OLA1, NME6, MRPL21, MCFD2, KDM1A, IGHMBP2, DIMT1, ERCC4, EIF2S2, USP32, RPUSD4, PIGF,
SLX9, SIRAL1, CRIPT, TOB1, FRA10AC1, EAPP, CLK1, AKAP11, PHF20, CDC16, SRFBP1, NAT10, NCOA3, GOT2, ATP5MC3, ANKRD34C, ZNF451, DNAJC11, SYNJ1, SIRT1, RLF, G2E3, EPB41L4B, DUS2, DDX28,
CPPED1, TTI1, FASTKD4, STXBP6, RPRD1B, DNER, TBCB, PTGES3, POLR2I, POLR2C, MTX2, TSPAN10, NPLOC4, AEN, KRI1, CDK5RAP3, ATP5F1B, RWDD1, MZT1, BORA, ZNF248, NAA20, HIF1A, URGCP, UBE2D4,
HAAO, ARSG, MRPL39, MARS2, NOB1, BAIAP2, ZSWIM7, TTC19, PYCR1, PPA1, DHRS4L1, CISD1, ENTPD6, DIDO1, XKR4, WDFY1, NUP50, ZNF219, PITRM1, DUSP28, ANKMY1, ABCF1, TM9SF4, CCN2, AMZ2,
SOX12, SLC39A6, PAK1IP1, NMS, DDX42, CCDC47, C6orf52, ANAPC7, SF3A2, RPL5, PLEKHJ1, FITM2, CCDC34, ACYP2, IFT56, PSMG1, NUBP1, FBXO4, EBAG9, CDC37L1, ATP6V1B2, ZNG1B, CANX, GARS1, ZSCAN26,
THOC3, SPNS1, PODXL2, LONP2, ATRN, ABCC11, SYN1, NCOA5, GMCL1, THUMPD3, LMCD1, GGACT, NOCT, TDP2, HEXA, GPCPD1, GDI2, EIF3CL, EIF3C, DNAJC10, ACOT13, TSEN15, SLC35F5, RANBP2, PGP,
NUS1, GRWD1, DYM, DNAJC3, PM20D2, PIGW, MYO19, MVK, ZNF26, TMEM14B, STRN3, IMP4, FBXL17, VMA22, AP4S1, TRA2B, THBS4, STIP1, MTX3, MATR3, EIF4A3, RSL1D1, PPP1R13L, POLR1G, MRPL40,
MED20, HIRA, CCDC107, BYSL, THADA, SEC23A, MPHOSPH10, MCEE, DNAH14, PCNX4, MITD1, TMEM41A, RABL2B, SYP, PLLP, ZNG1E, ZNG1C, WFDC3, DNTTIP1, AKAP10, MEX3D, PRKRA, PJVK, KDM2A, CHMP4A,
CC2D2B, AKR1A1, RUVBL1, PSMD9, PSMD12, MRPL38, HPD, HDDC2, GTF2H2C, EEFSEC, SLC7A5, HRH3, HNRNPDL, ENOPH1, ZNFX1, MTMR2, L3HYPDH, JKAMP, UQCC6, SF3A3, MRPS23, MLXIP, MFAP3, FAM114A2, CROT,
TTLL4, TRMT61A, MTIF2, ATR, MTHFS, LRRC58, KANK1, ERCC6L2, ZKSCAN2, SRSF1, SLC3A2, NOP16, NFKBIA, MRPL12, ISM1, HIGD2A, GID8, EIF3M, CKLF-CMTM1, CKLF, CENPS-CORT, CENPS, ZNF644, TXNDC5, PDXDC1,
PDSS1, NPRL2, NOM1, MANBAL, EIF4A1, CYB561D2, SEC62, SDHAF4, MRPL58, ICE2, USP4, MC1R, LGMN, GADD45GIP1, FAN1, AP3S2, USP36, SUPV3L1, MRM1, MARCHF7, HNRNPF, FARSB, SMIM26, PIP4P1, NDUFA12,
MMADHC, C14orf119, ACIN1, SRP54, FOXJ3, COX10, CCDC126, ANKRD46, TJAP1, PSMD7, OTUD7B, MRS2, INSR, EPHX2, DCLRE1C, RRP9, PARP3, NOP9, DHRS1, COX18, TMEM268, SMAD5, SLC35H1, PCOTH, NANP,
MIPEP, EFHD1, WDSUB1, NUDT3, H1-4, CTSH, UGGT1, SMG1, SLC9B1, SCAPER, SLC25A12, PSMB10, PPP1CB, PKN2, ALMS1, WASHC2A, VCPKMT, TACO1, GPR6, DUS1L, CCDC43, AHI1, RPS15, PARG, MXD1,
MNAT1, DNAJC19, DIAPH1, CEP68, HAPSTR1, ZBTB49, LYAR, ITGB3BP, EFCAB7, BCL7C, ANAPC1, UTP18, SMOC1, RNMT, NIFK, MBTD1, LATS1, GNPDA2, FGFBP3, MIMS1, BSN, ANKRD36B, SMARCD2, CLUH, ASCC3,
NEDD9, KPNB1, PPP3R1, MRPS28, ANKHD1-EIF4EBP3, ANKHD1, ZC3H7A, TEX10, SYT5, SDR39U1, RAD9A, PREPL, PDP2, KIF2A, KHDRBS1, FANCD2, EEF2KMT, ZNG1A, CAMKMT, RPS15A, PDIA5, FAM3C, FAM120B, ZCCHC3, TTC4,
NSG2, KLHL27, GLG1, FOXRED2, FILIP1L, ANKRD40, LRPPRC, KIZ, ELOVL3, CRBN, SEC24A, NUF2, TNKS2, TARS3, GALK2, ETNK1, DNPH1, TIGD2, RRN3, PLEKHG4, QTMAN, THAP5, DNAJB9, ANGEL1, FAM228B,
ERLIN2, ZBTB24, RPL23, RNASEH2B, PCMTD2, NUP62, IL4I1, HM13, COPS6, ATF5, ADPGK, USP40, SFXN4, MRPL33, GTF2H2C_2, COPS8, TRDMT1, TGOLN2, RPL22, USO1, RETREG2, FBL, CNPPD1, BAZ1A, ALKBH2

Factor: MXD3 (MAX dimerization protein 3)
